Gene set: Small Hand
Species: Homo sapiens
Database: Harmonizome dataset DisGeNET Gene-Phenotype Associations
Description: Disproportionately small hand. (Human Phenotype Ontology, HP_0200055)
Link: https://www.disgenet.org/browser/0/1/0/C0575802
Set type: phenotype
Association: gene-phenotype associations curated from genetic association studies
Measurement: genetic association by data aggregation from genome-wide association and other genetic association studies

Genes (101):
ADNP, AGTPBP1, ATP5F1D, BPTF, CANT1, CCBE1, CDK10, CDK13, CDKL5, CENPE, CHN1, COG1, COG4, COL11A1, COL3A1, CTNND2, CUL4B, DPM1, DVL1, DVL3, DYRK1A, EHMT1, EVC, EVC2, FBN1,
FBXO11, FGD1, FGFR2, FMR1, GABBR2, GJA1, GMNN, HDAC4, HDAC8, HERC2, HPGD, HTT, HUWE1, IGF1R, JAG1, KCNJ2, KCTD7, KDM6A, KIFBP, KMT2A, KMT2D, LAS1L, LIG4, LTBP3, MAGEL2,
MAPK8IP3, MBD5, MCTP2, MKRN3, NDN, NGLY1, NIPBL, NPAP1, NSUN2, ORC1, PACS1, PCGF2, PEX6, PIGN, POC1A, PPM1D, PUM1, QARS1, RAD21, RAI1, RAP1A, RAP1B, RECQL4, RERE, ROGDI,
ROR2, SEMA5A, SETD5, SHROOM4, SIN3A, SLC26A2, SLC6A17, SLCO2A1, SMC1A, SMC3, SNRPN, SON, SPECC1L, TBCE, TCF4, TRPS1, TRPV4, TUBB3, USP9X, VPS13B, WDR81, WFS1, WNT5A, WRN, XYLT1,
ZMPSTE24
